# liganddependent

Organism: Homo sapiens
Source: Harmonizome dataset GeneRIF Biological Term Annotations
Set type: biological term
Association: gene-biological term associations from literature-supported statements describing functions of genes
Measurement: association by literature curation

Genes (96):
AGTR2 AHR AKT1 APC APLNR APOM AR AREG ARRB1 AXL BTF3 C5AR1 CASP8 CAV1 CBL CD59 CDH1 CDH13 CDX2 CHTOP CNOT1 CSNK1E CSNK1G2 CUL4B CXCR4
CYP19A1 DACH1 DOK1 EGFR ERBB2 ESR1 ESR2 FLT4 FN1 GAS6 GNRHR GSTA1 GTF2H1 HGF HIF1A HRAS IFI16 IFNAR1 IGFBP5 IPO4 JAK2 JUN KDR KIT LCOR
MET MTOR NCOA1 NCOR1 NELFB NEWENTRY NOTCH1 NR0B1 NR0B2 NR1H3 NR1H4 NR1I2 NR3C1 NR3C2 NR4A1 PCGEM1 PGR PIAS1 PIM1 PKN1 PPARD PPARG PPARGC1A PRMT2 PRNCR1
PTPRZ1 RGS3 RNASEL RYR2 SH3KBP1 SHH SLC51A SLC51B SMAD2 SMAD3 SRC TACC1 TLR3 TLR4 TNF TNFRSF18 TNFRSF1A TNFRSF1B TP53 TSHB VDR
